Organism: Homo sapiens
Source: miEAA, miRWalk GO mature

microRNAs (5):
- hsa-let-7a-5p
- hsa-miR-106b-5p
- hsa-miR-148a-3p
- hsa-miR-148b-3p
- hsa-miR-26b-5p

microRNA set: GO0007600 sensory perception
